glutathione transferase activity
Candida tropicalis MYA-3404, Gene Ontology annotations

Catalysis of the reaction: RX + glutathione = an S-substituted glutathione + a halide anion + H+.

Identifier: GO:0004364
Synonyms: glutathione conjugation reaction
Parent terms: is a transferase activity, transferring alkyl or aryl (other than methyl) groups
Aspect: molecular function
Evidence codes: IEA electronic annotation

Genes annotated directly (2):
- CTRG_00284 (glutathione S-transferase family protein): enables, IEA
- ECM4 (omega-class glutathione transferase): enables, IEA
